# myoblast

Organism: Mus musculus
Source: TISSUES (Jensen lab), knowledge channel; confidence from 1 to 5
Aspect: BrendaTissueOBO

An embryonic cell that becomes a cell of muscle fiber.

Genes annotated directly: confidence 4, UniProtKB-RC (91):
Ano6, Cadm1, Fam234a, Cd276, Lrp1, Thbs1, Slc12a4, M6pr, Slc12a7, Nckipsd, Slc39a14, Clmp, Slc12a2, Ephb4, Slc1a3, F3, S1pr2, Cemip2, Adgrg6, Cdh15, Adgrl2, Slc39a10, Colec12, Glg1, Tm4sf1,
Nectin1, Itga5, Itga3, Igf2r, Emp1, Smpdl3b, Ptk7, Sun2, Anpep, F11r, Osmr, Nradd, Islr, Plpp2, Sypl1, Adgre5, Musk, Emb, Cspg4, Fn1, Nptn, Cacna2d1, Mbnl3, Tm9sf3, Hspg2,
Atp1b3, Ly75, Vcam1, Lamp1, Naalad2, Mrc2, Pdgfrb, Igf1r, Ncam1, Igfbp5, Bsg, Slc2a1, Itga7, Itgb1, Tenm3, Enpp1, Adam19, Slc3a2, Slc44a2, Nrp1, Cd80, Ptgfrn, Epha2, Gpc1, Itga11,
Alcam, Sorcs2, Fgfr4, Jam3, Ephb2, Itgav, Slc1a4, Ssr1, Cd34, Ece1, Neo1, Thbd, Efna5, Cd82, Insr, Angpt4

Identifier: BTO:0000222
Parent terms: part of embryo
